Anterior olfactory nucleus, layer 1
Mus musculus (genes given as human orthologs), Harmonizome dataset Allen Brain Atlas Adult Mouse Brain Tissue Gene Expression Profiles

Set type: tissue
Association: gene-tissue associations by differential expression of gene across tissues
Measurement: gene expression by in situ hybridization

High expression (1244):
BPI, TSPAN7, TOP1, OR10S1, ARHGAP45, SSUH2, CCDC73, ACOT4, FABP4, CYTIP, TMEM52, DUSP23, GRIA3, LRRC30, CD300LF, NTRK2, OR1L6, SLC16A8, CYCS, OR1B1, DEPDC1B, ACTL6A, EXOC3L4, SPATA22, CASP16P,
NPHP1, LLPH, SLC6A19, CNGB3, MEI4, OR4D6, TMPRSS15, NDST4, LRRC66, MS4A2, USF3, RAPSN, SH3TC1, LYPD5, SPIC, DPP4, TMC2, RNF133, CIDEA, RALGPS1, OR8D4, CDCA8, TRIM6, RHOF, PDE6B,
TCF15, SERPINA5, PBK, DPEP2, TLR2, OR10A2, NEK8, CFAP77, FBXO4, ABCA12, HNF4G, CHST9, OXSM, SLC22A14, IL1A, PFKL, TMEM181, TGM6, RASL12, METTL5, LMLN, RAB44, TSHB, ZBTB39, CXorf65,
POLB, INCA1, DRAP1, REC114, RAB3D, OR1Q1, C1orf162, NLRP9, SLC25A21, CHCHD5, PTN, OR2V2, HOXA6, GRAMD1B, KRTAP15-1, CHMP6, RAD51C, ANKRD60, OR6B1, FAM91A1, CIMIP4, NDRG3, CTSE, LYG2, NXPE4,
AURKC, PRIM1, ANGPTL4, KRT6B, MYO1G, TRIM60, SAPCD2, MAP2K2, ATRX, NOTO, RHAG, HK3, TRIP13, KIAA0040, TMEM40, LRIT1, REPS2, EHF, TRIM45, A3GALT2, FAM229B, LAS1L, TEX35, PPIB, NMT2,
MTR, CNGA1, INS, C17orf67, TATDN3, ALAS2, RAB5IF, CYP2C9, SHC4, C4orf36, ZSCAN12, DHRS4, CLEC10A, GKN1, PDSS2, UQCRQ, KIF11, CHD5, PRRT4, ZNF595, CCDC154, NCF2, RAB3GAP2, ZNF778, INHBA,
SLC51B, UVRAG, ZNF558, ZDHHC11, CDH16, CIAO2A, SULT2B1, HSF5, MFSD2B, MAGI2, KLHL31, H3C15, DOLPP1, CES5A, TXNDC17, KLC1, INAVA, COMMD3, S100G, ZP3, GP6, SLC35F2, C5orf46, CNTLN, CAP1,
PPP1R3C, CCNA1, NEUROG2, SNX18, DYNC1H1, BRWD3, CLEC7A, OR7C1, AQP7, MAB21L3, TAS2R10, CSN3, FTMT, CIB1, OTX1, GTPBP2, UBR3, MYCBP, GZMA, RAB5A, ACP3, ZNF76, DOK7, MED22, PRMT6,
VWA2, SIRPB1, SNTG2, FGF4, NDUFAF8, DCTN3, ZNF471, GBP3, TAS2R31, CDK17, BRPF3, GAPT, KNG1, ACYP1, SLC60A1, UQCRC2, GHDC, ZNF286A, B3GAT1, SV2B, SMYD1, C1orf185, ZNF569, SNAPC2, DOCK8,
MACROH2A2, LIPT1, CEP57L1, TRA2A, CDC42SE1, HAS2, GPR3, GATA1, HNF1A, GNGT1, CPA5, ANKRD1, CCDC122, ZBED5, NCDN, ZDHHC13, CACFD1, KRT82, FUCA2, EFNA4, RAB19, LCN10, ZFYVE21, FZD10, SH3BGRL3,
TBC1D21, C20orf173, HEXD, ZFP2, C1orf146, CHST6, PEBP4, CAPG, SULT6B1, RBPMS, CHIC2, TTLL1, COL4A4, NUDT7, HOXB2, SRD5A1, BRK1, DPF1, DNAJC5G, ROBO2, HNRNPR, FTH1, CHAC2, ADGRB1, OXCT1,
IL36B, FBXL14, FIRRM, DLX4, ZKSCAN5, GKN2, PLIN1, LAMA4, TENM4, IL1RN, SETDB2, COX15, RAB11A, AMBP, PCLO, IPO13, PALM3, DPY19L1, CCDC9B, CACNA1S, HMCN1, TRIML1, LRR1, SLFNL1, VGLL2,
SERPINB2, MKRN2OS, OVCH2, EGLN3, CAMSAP2, MMP21, ZBTB41, OR6K2, ACOT1, KCNV1, MS4A13, ZNF407, MAPK1, CCNYL1, MED9, UXT, STRA13, RNF169, ZNF148, ADAM33, C9orf43, GABRR1, ZNF800, RAPGEF6, MAS1,
DDR2, RUFY2, CCDC27, MICU1, TBC1D23, TNFSF15, ACVR2B, TNFRSF8, MAB21L4, SLC17A5, SH3BP2, KRT36, DLGAP4, PAK6, ATM, RAB23, TIPE1, CTNND2, ARSI, DLGAP2, TRPM1, GPR156, CFAP36, PNRC1, OCEL1,
MFAP5, SLMAP, SPACA3, C3orf18, DNAL1, FKBP15, PLAC8L1, LYZL1, IMP3, CYTH4, RNF183, PNPLA5, ZNF43, ADCK1, AKAP7, GLOD5, SLC9B1, RORC, CHSY1, KLHL6, CEP295, SCGB1A1, KEL, ATG9A, BOLA1,
ACADM, KLF11, OTOP1, CLIC1, PIRT, LRRC4C, LBR, ASPNAT, PRDM1, GPR65, TFEC, ARHGEF16, TXN2, LGR6, PEX5, GXYLT2, SLC22A16, LPAR6, KCNK4, LRFN3, ACTR1A, CENPE, FBXO34, SAG, TMEM202,
IRF2BPL, RINT1, ARL13A, IL20RB, MARVELD1, TMEM54, DCLRE1A, ADAP1, HTR7, POF1B, SRD5A2, ATXN3, TFPI2, SYCP2, CFAP299, CLDN4, IRAG2, KIF26A, GSTM1, OR52B2, OR2T6, RBM5, RAB1A, STEAP3, NHLH1,
TMOD4, SUSD5, GSDMA, FAM47A, SNAI3, FCAMR, SIGLEC1, ACP7, PIERCE1, CDK11A, LCN6, DCLRE1C, XPNPEP1, FBXO48, LSM11, SPIN1, GRAMD2A, FPR2, ABCB4, CCL5, MCTP1, GPRC5A, MALSU1, FGF16, MEIOC,
ZBTB26, TKTL1, PTX4, KRT1, CFL1, ELF3, FYB1, ZNF426, PCDHB5, FIGLA, FAM163B, PUS3, USP12, CERS4, ZNF416, SERPINI1, AURKB, ARRDC5, PI4K2B, HERC3, VPS50, CETN1, MEIOB, AK9, SUPT6H,
PIK3C2A, C5orf34, TSEN34, PCMTD1, CPSF4L, TNNT2, OR7A17, SLC9A9, SPAG11B, TNFAIP2, TIGD5, CNIH2, E4F1, INSYN1, KARS1, MSLN, MYOT, UMOD, GNRH1, OR56A3, CABP2, PPIL4, BOLL, NOXA1, YBX1,
C6orf163, HYAL3, CD2, MGME1, BMP2K, KISS1, VPS36, CD300LD, SELENBP1, GPBAR1, SDF2L1, KRTCAP3, ZMYND11, LOC152586, APOF, SASH3, KIF2B, AFF1, ADAMTS9, CLEC6A, S100A8, GALNT4, MYH13, ATP23, GNG4,
CDKN2A, TPR, ENDOU, CCDC175, PRR15L, IGFBP1, FLVCR1, ZSCAN21, TAAR6, CSF2RA, RPL7L1, UBP1, TBC1D32, NPC1L1, FANCB, NMB, LRRTM4, FGF12, PEBP1, KCTD19, ADAMTS7, PAH, CSGALNACT1, TMEM106B, KCNH6,
NLRP3, AKAP14, TGFBR3, SH2D4A, SLC1A5, RNF7, PSMA8, NCOR1, BPIFB4, B3GNT8, ETFBKMT, VWDE, QRICH2, FCN1, PIERCE2, SCGB3A2, C1orf52, ERI1, HACD2, NANOS1, ARL14, CWH43, MMACHC, TNXB, ADAM20,
SLC7A7, ZFP62, DYRK1A, DUSP2, INHBC, FAM174C, SPOP, PDE4A, SPMIP9, PPM1K, NNMT, CCDC80, TDRD5, BMF, UGT2B17, CDC42SE2, SLC38A11, NAV1, GAPDH, STOML2, LAPTM5, GEN1, GEMIN6, PM20D2, RIPK2,
HNMT, HAS1, SLC29A2, PRKCSH, CCR10, TEPSIN, SLC16A5, TRPV2, SCYL3, TOMM40, RSL24D1, GCNT1, PCDHA10, C11orf91, KCNU1, ZNF507, NBEAL2, VSTM2B, RASA2, GLYCTK, STX11, OR13J1, TRAPPC6A, MYH3, PCSK2,
SPNS3, DTYMK, EOMES, PRCP, VIPR2, NAB2, NEK6, CD164L2, DMTF1, HOMER2, IL5, GALNT7, TSN, ITGAD, CRABP1, UBE2E1, CHIT1, DNTT, CLEC12B, ZNF469, IFITM5, SERPINB7, TM7SF2, CIMIP5, PDE6H,
TMEM231, MSL2, SIM1, HILPDA, RB1CC1, OCIAD2, STEEP1, NAT8B, PAK1, SLC67A2, ZNF780B, HERC4, CCDC157, BHMT2, CCDC57, PGLYRP3, SORL1, USP42, GIPC2, UBE2E2, CPB2, AVIL, VAMP7, SHISA4, VAMP5,
YES1, NEU2, RNF146, CALCRL, HIVEP3, PRSS45P, VRK1, TBL1XR1, MAP6, HOXC12, HARS2, DHRS9, ACR, CBL, TRIP6, KBTBD12, CD22, SRA1, UBQLNL, ANKRD10, CR2, KANK3, GDF2, GDPD4, SLFN12L,
XPO5, RTL4, CDKN3, ZNF648, LIPN, RAB29, CORO1B, PTGES, TADA2A, NECTIN1, SHROOM4, PLPP5, CRY1, PCDHA3, NAV2, SLC2A10, LCLAT1, ARK2C, BMP1, NTNG2, BET1, PLA2G4E, ENPP1, BLVRB, ATP6V1B2,
PNLIPRP1, RNF25, SLC25A22, GADD45G, MROH6, ABCG8, SLC11A1, SMIM8, PPM1E, LYPLAL1, AP1M2, TBPL1, CDHR1, POLR1H, BRME1, GRK4, ETF1, ANKRD17, TERB1, FAM171B, CDK2, TAFA4, OR1L8, ATP6V0D2, OTUB2,
PCNA, GSTK1, LTBR, CENPO, PPEF2, ABCB11, CD300C, EXTL1, LIPH, UGT2A1, BPIFB6, CELSR2, DNAJB11, LNPEP, GPR62, ADAD2, TUBGCP2, DEUP1, TPP2, GNPTAB, DCX, METTL24, USP21, OPCML, SIX6,
PTGER2, TMEM38A, PRKCB, NHP2, DBX2, OR4K1, NCAPG2, GXYLT1, C1QTNF3, CYP3A7, LTBP1, GK, METTL27, TERF2, PLCB1, PLCH1, PRND, PKN2, RAC2, DUOX1, RIOX2, METTL3, PPIC, TECRL, RNMT,
BLOC1S3, SENP8, CPE, LUC7L2, FOXA3, GRID1, KLK9, CRTAC1, IL5RA, UPF3B, LY6G5C, SNX10, BOD1, DDN, KIRREL2, OIP5, NEIL2, DPPA2, C1QTNF4, ZIC3, GFER, TEX44, PKP4, ZNF202, WWC1,
ZNF638, FSTL5, ALDH9A1, PPFIBP1, PTGR1, GOLGA4, KCNB1, LAMA3, INTS2, GNAI1, MAT2B, NDC80, SNX24, MIXL1, CTDNEP1, CPN1, GGPS1, TMEM236, DHH, NME6, CDH10, GARIN5B, TP53I13, TCP11X2, SCUBE1,
ESYT3, FAM171A1, PTF1A, SOX9, SPRY2, CCDC88A, IPO7, SLC35E2B, CD177, MAP3K1, AMN1, CHD3, RBM22, WDR48, TP63, NTM, SELENOV, NR5A1, ZSWIM9, ABCC6, TSPEAR, TMEM151A, ERICH1, BRAP, GTF2H1,
MAGEB1, CYP2C18, EMP1, ZNF583, UVSSA, ATP6V1D, AGBL3, PLBD1, PRP4K, SLITRK4, SNAPC5, PARP3, THEMIS, NSUN4, PIGX, SOX17, GLTPD2, TNFRSF18, KANK1, SLC43A3, TFAP2E, DRD3, FER1L5, TGFBR2, GPAT2,
NOC2L, ACSS3, R3HDM2, POFUT3, DUSP7, IL34, NR2E1, TNFRSF10A, HOXA7, MTAP, CEP15, ATP10B, C8G, SIT1, C8A, FCHO1, OLFM2, MMP19, NAB1, OOSP2, CD274, FILIP1, SOX4, TNFSF13, CCKAR,
PRM3, TAF12, BTRC, HS6ST3, TPPP, CENPF, WNT2, OR52L1, BEST1, TBC1D14, CMAS, TTPAL, DUSP22, NOCT, OR10V1, NHLRC3, PARP9, GLIPR2, PUDP, REG3A, MAP3K10, DPYS, SYNPR, DHX35, TUT4,
PCDHB14, NGEF, EFCC1, GTF2A1, SMYD4, MXD1, EDN2, SWSAP1, PCDHA9, MRPL41, ASB7, MYOCD, MYOM2, SELP, ORAI1, OR10C1, RELCH, LARGE2, REG1A, EGFL6, DMBX1, COMMD1, GADD45A, SPMIP3, CNOT7,
RIMS4, MALL, RBM17, MST1, WNT7B, PCDHB1, IRAK1BP1, MRPL38, DYRK1B, ISM1, SLC12A1, NDNF, INVS, SI, NHLRC2, FABP1, HDDC2, C1QTNF7, HCN3, SLC6A2, LRRC55, IGSF1, ZNF839, ABT1, GATAD2B,
CRLS1, ZDHHC1, GAREM1, RAB12, OR1I1, ODAD3, NDUFAF7, PRPS1L1, CACNG2, QRFPR, PLEK, DGKE, MTHFD2L, LIN54, ITGA1, CHRNA10, STK11IP, NUBPL, IL22RA1, SSB, CMTM2, RALGAPA1, CD19, ACAD10, EZH2,
SHC1, PCSK5, COX4I1, EIF1AY, SLAIN2, TMEM179B, CXCR3, THBD, TSTD2, AMPD1, CAVIN4, RAB8B, GRXCR1, CCDC185, USHBP1, KIF16B, AQR, SLC25A26, PCDHB15, PLPPR5, GNA14, OR4K5, ISY1-RAB43, TCF7L1, LSM3,
NUP58, CDH9, CCDC17, YDJC, SLC6A14, ART1, ITLN1, AP4E1, CACNA2D4, SNW1, SMPX, DSG1, H2AC25, GPR39, ACSL4, SCML4, PNMT, ATP8B2, LGSN, SLC13A2, USP51, SLC1A1, MAGEB5, DYNLT4, ITGB6,
CYP21A2, REM2, TOR1A, GGCX, ITGA11, GBP2, HACE1, XKR4, TENT5D, NUP107, PPP1R37, RPS27L, RENBP, CIZ1, FOS, SMARCAD1, GHRHR, WDR25, LCN8, SCP2, SIPA1L1, POLR3D, RFX3, H2AJ, LEMD2,
RAG1, OXTR, FMO2, PDCD4, TSLIG3B, ADGRF2P, KIF20A, GPR132, PEX6, DUOXA2, ITGAV, MMP3, NMNAT1, WDR38, SALL1, SDHAF3, GPR141, SLCO4C1, TBC1D30, APOLD1, KLHL32, NCF1, PTGFR, LARP7, RTN4,
VCP, KDM4C, GRIN1, FAM120C, BTBD16, HBEGF, NRROS, SRR, SLC25A38, SAMD4B, SCGB3A1, FOSL2, OXGR1, NUP133, SLF2, NT5DC2, HAT1, SLC34A2, EIF3C, SLX9, ARFRP1, UQCC2, ADAM2, MTRFR, MBOAT2,
BICDL2, C16orf96, CDC27, CRB1, CEACAM19, MCPH1, MEIS2, PPP1R21, YTHDC1, MGAT4C, ACTL7A, TXK, JUN, ATP6V1G3, NOL3, SPICE1, KLHL2, NCOR2, CAMK2D, COLEC10, GUF1, RMDN3, APOA2, FLJ22184, TMEM61,
MMP1, ELP4, FANCD2, SRSF6, LRATD1, ADORA2B, IQCK, FITM1, LARS1, LYZL4, PCK1, SLC12A4, RBM15B, LIG4, FASTKD3, OSBPL8, CPNE8, RPS6KA4, OR56A4, DYNLT2B, CEP63, RHOH, SLC4A1, PACS1, GPR158,
CCT6B, ABCC8, TRMT1L, FGF8, IGF1, TMCO6, ADAM21, MARVELD2, RNASE4, PLEKHA2, ACTL7B, GALNTL6, SFTPA1, PNISR, MED13L, PLP2, TRIM31, NRARP, MDH1B, RETN, SYT1, UPP2, UBTD2, C1D, MN1,
TRMT13, IVNS1ABP, SLC15A1, CLRN1, ARHGEF28, NFYB, CADPS, GRIK5, KLF12, PKDREJ, DCAF12L2, PLA2G1B, TMEM234, XCR1, TMEM215, NEB, ADAM18, NINJ2, GOPC

Low expression (367):
OR5A1, PIWIL4, TAB1, MFSD1, SRPK3, GLB1, HDHD3, LTBP3, RXYLT1, MRPL22, TMEM43, ALG2, ADAMTSL2, TMEM72, UNCX, ALDH1A1, HCCS, SMG6, RPRD2, CCDC15, GNRHR, DIP2C, CREBRF, ARAP1, NRBP1,
COG5, COLGALT1, TYW2, MSN, RIMKLB, TGFB1, RUNX3, CAVIN1, SLC30A5, KBTBD2, UNC45B, PPM1B, IFT46, CSTB, ATP13A5, LRTM1, SLC30A7, G6PC3, BOC, GRAP, SLC1A6, BRD7, TMEM39A, LAMTOR2, ATRIP,
ITPR2, BOD1L1, CLDN14, ANGPTL6, MITD1, ST8SIA4, TEAD1, PHKG1, DGKQ, RHOJ, RIC3, ENPP6, TMED1, ZC3H14, DARS1, MIS18BP1, PDIA4, EMC10, CYB5R2, SPR, AGTR2, SNX12, EBF2, PPL, UNC5B,
KLHDC10, GHR, TMEM263, MAD1L1, DHRS1, SMAD5, ZC3H12C, TARBP2, M6PR, C19orf44, RAB38, ME1, OTX2, CREBL2, ODAD1, EML3, CR1L, LRRCC1, WASHC3, OASL, DEGS1, RSAD2, LPXN, CLCN5, MYL2,
TRPV6, FAM120B, LY6D, SFXN4, CCR2, FOLR1, CHST3, LHX1, QNG1, EML1, CCDC70, MYOF, OR51D1, TAS1R1, IFNGR1, F8, UROS, AIFM2, PPARG, SLIRP, ACY1, ACP1, LIPT2, TEX26, SGPL1,
AKR7A2, COMMD8, SACM1L, ZBBX, HCAR1, DNPEP, NDUFS8, JKAMP, RETSAT, CATSPER3, NUDT14, CEBPA, PXYLP1, CTNNA1, TCAIM, TRMT112, DIS3, PRICKLE3, PSTK, IGFALS, CHRNA1, GAB1, ECI1, AS3MT, FBXL13,
HDX, NEK4, SLC38A12, SLC15A4, IRX2, CRIPT, DRG2, CCDC25, IFT70B, WWTR1, KRT8, ERCC5, CYP4F22, BMP4, MCM3, GALR2, ETFRF1, SDR39U1, PRSS58, LRRC69, SPATA4, RNF19B, ECI2, NKRF, DUSP12,
PALS2, R3HDML, YIF1A, SAMHD1, HMX1, C4orf33, RRM1, NSMAF, ZNF622, PCNX3, NKG7, NSL1, CDC25A, C19orf81, SPTA1, CBFB, MORC3, TLX1, CSF1, USP10, CCNC, ANKRD55, POLD1, DUS2, TBC1D7,
PIP5KL1, GPN1, CBLN1, SIRAL2, LPCAT3, TGIF2LX, SMIM1, SRCAP, ANKIB1, ATP7B, RXFP2, GPR75, ELMOD3, TTLL9, ZP2, AMPD2, GGACT, PSD4, DNALI1, TTLL8, SYCE2, FLNB, SLC16A1, ZNF605, ALG6,
ELOVL1, ASTL, GABRQ, PTPN11, MAB21L1, CLIC6, MIF, ZNF142, TAF1A, ANGPT4, PDK3, CNMD, TRIQK, TATDN2, ZNF606, CD209, ATMIN, PMS1, ITPRID1, CC2D1B, CHEK2, DENND4B, AGGF1, KXD1, PTCHD3,
LGALS2, CLEC12A, REST, CAPRIN1, PRPS2, ERAL1, PARP4, ZNF250, PPIP5K2, TNFSF14, MAFK, TSLIG1, ETNK2, DCAF15, CHCHD2, JAG2, DHRS13, ANKS6, EFEMP2, ACLY, B3GALT5, EEF1E1, PIGP, PARN, GJD3,
RIMKLA, GTSF1, MMUT, COP1, MRPS24, SPEM1, ARHGEF40, C10orf88, NXT2, CLDN2, ANXA10, MRGBP, LOXL2, PPARD, GNA13, AMER1, TMEM208, ATG2A, GUCA2A, EIF1B, MRPS10, DNAH1, TONSL, MVB12B, PTGER1,
TBCD, ENTPD3, DTL, ADPRM, TBPL2, ORC3, PHAX, CCT8, ALDH7A1, SSR1, TNS3, LRPPRC, FGF9, ADH5, LDAH, TRAPPC11, POLR1C, CCL17, ADGRG7, PPFIBP2, SSPOP, CASKIN1, DSG4, XKR6, CUBN,
NLRC4, NDUFAF5, PYGM, LRRC39, WNT9A, SPAG6, SNAP29, MYRFL, MAFG, JPT2, ZNF585A, UBXN7, IL20RA, TAF1, SPINK8, FBXW8, GPR33, NPRL3, ELOVL7, FDFT1, ADAM9, TLK2, GSS, RMND5A, CCL4,
DENND2B, AP5S1, BLOC1S5, SHARPIN, CCDC13, ABCA1, EED, HOXC9, PAXBP1, ADAD1, EDN1, KAT2B, ZNF787, HJV, WDR45, CYSLTR1, MRM1
